Organism: Mus musculus
Source: Gene Ontology annotations
Aspect: biological process
Evidence codes: IBA biological aspect of ancestor; IDA direct assay; IEA electronic annotation; IGI genetic interaction; IMP mutant phenotype; ISO sequence orthology; ISS sequence or structural similarity

Genes annotated directly (111):
- Abr (active BCR-related gene): acts upstream of or within, IMP PMID:19703997
- Acod1 (aconitate decarboxylase 1): acts upstream of or within, IDA PMID:7721348
- Acp5 (acid phosphatase 5, tartrate resistant): acts upstream of or within, IMP (occurs in peritoneal macrophage) PMID:11168643
- Adh5 (alcohol dehydrogenase 5 (class III), chi polypeptide): acts upstream of or within, IMP PMID:14980227
- Akirin2 (akirin 2): acts upstream of or within, IMP PMID:18066067
- Bcl10 (B cell leukemia/lymphoma 10): involved in, IDA PMID:35263589
- Bcr (BCR activator of RhoGEF and GTPase): acts upstream of or within, IMP PMID:19703997
- Bdkrb1 (bradykinin receptor, beta 1): acts upstream of or within, IDA PMID:8602848 | involved in, IEA
- Bin1 (bridging integrator 1): involved in, IDA PMID:35263589
- Blvra (biliverdin reductase A): acts upstream of or within, IDA (occurs in macrophage) PMID:22042868; IMP PMID:25239864; IMP PMID:30952817
- Btk (Bruton agammaglobulinemia tyrosine kinase): involved in, ISO; IEA
- C1qtnf4 (C1q and tumor necrosis factor related protein 4): acts upstream of or within, IMP PMID:33080044
- Casp1 (caspase 1): acts upstream of or within, IDA PMID:16301672 | involved in, ISO; IEA
- Ccr7 (C-C motif chemokine receptor 7): involved in, IDA PMID:20638137
- Cd6 (CD6 antigen): involved in, ISS; IEA; ISO
- Cd96 (CD96 antigen): acts upstream of or within, IMP PMID:24658051
- Cebpb (CCAAT/enhancer binding protein beta): involved in, IMP PMID:17724128
- Cited1 (Cbp/p300-interacting transactivator with Glu/Asp-rich carboxy-terminal domain 1): involved in, IDA PMID:9811838
- Col6a1 (collagen, type VI, alpha 1): acts upstream of or within, IMP PMID:19114551
- Ctsg (cathepsin G): acts upstream of or within, IGI with Elane PMID:10714686; IMP PMID:10714686
- Cxcl5 (C-X-C motif chemokine ligand 5): acts upstream of or within, IMP PMID:20643340
- Dusp10 (dual specificity phosphatase 10): acts upstream of or within, IMP (occurs in blood vessel) PMID:19696743
- E2f1 (E2F transcription factor 1): involved in, IDA PMID:35263589
- Ednrb (endothelin receptor type B): involved in, ISO; IEA
- Elane (elastase, neutrophil expressed): acts upstream of or within, IGI with Ctsg PMID:10714686; IMP PMID:10714686
- Extl3 (exostosin-like glycosyltransferase 3): involved in, IDA PMID:35263589
- F2r (coagulation factor II thrombin receptor): acts upstream of or within, IMP PMID:18305483
- Fbxo3 (F-box protein 3): involved in, ISS; IEA; ISO
- Fer (FER tyrosine kinase): involved in, IMP PMID:16009680
- Firre (functional intergenic repeating RNA element): acts upstream of or within, IDA PMID:31723143
- Fosl2 (fos-like antigen 2): acts upstream of or within, IMP PMID:30181393
- Foxp1 (forkhead box P1): involved in, ISS; ISO
- Gpx1 (glutathione peroxidase 1): acts upstream of or within, IDA PMID:36336122
- Gpx4 (glutathione peroxidase 4): acts upstream of or within, IDA PMID:36336122
- Gstcd (glutathione S-transferase, C-terminal domain containing): acts upstream of or within, IMP (occurs in lung) PMID:31513609
- Havcr1 (hepatitis A virus cellular receptor 1): acts upstream of or within, IDA PMID:29402223
- Hmgb2 (high mobility group box 2): involved in, IMP (occurs in microglial cell) PMID:25306442
- Hnrnpa0 (heterogeneous nuclear ribonucleoprotein A0): involved in, IDA PMID:12456657
- Hsf1 (heat shock factor 1): acts upstream of or within, IMP PMID:10545106
- Ido1 (indoleamine 2,3-dioxygenase 1): acts upstream of or within, IMP PMID:19234212
- Ifnar1 (interferon (alpha and beta) receptor 1): involved in, IMP PMID:23872679
- Igkj1 (immunoglobulin kappa joining 1): acts upstream of or within, IDA (occurs in precursor B cell) PMID:16428437
- Ikbip (IKBKB interacting protein): acts upstream of or within, IMP PMID:31826938
- Il12rb2 (interleukin 12 receptor, beta 2): acts upstream of or within, IGI with Tlr4 PMID:11489994
- Il1b (interleukin 1 beta): acts upstream of or within, IDA (occurs in salivary gland) PMID:16423834; IDA (occurs in peritoneal macrophage) PMID:18490713; IMP (occurs in peritoneal macrophage) PMID:18490713 | involved in, IEA; ISO
- Irak1 (interleukin-1 receptor-associated kinase 1): acts upstream of or within, IDA (occurs in peritoneal macrophage) PMID:10549626; IDA (occurs in macrophage) PMID:12855817 | involved in, ISO
- Irak3 (interleukin-1 receptor-associated kinase 3): involved in, IMP PMID:12150927; IEA
- Irf3 (interferon regulatory factor 3): acts upstream of or within, IDA (occurs in macrophage) PMID:12855817; IDA (occurs in macrophage) PMID:12872135
- Kcnj8 (potassium inwardly-rectifying channel, subfamily J, member 8): acts upstream of or within, IMP PMID:17077304; IMP PMID:18026101
- Lbp: acts upstream of or within, IMP (occurs in peritoneal cavity) PMID:12055258 | involved in, IMP PMID:9338787; IEA; ISO
- Lcn10 (lipocalin 10): acts upstream of or within, IMP PMID:35757735; IMP (occurs in endothelial cell) PMID:37392461
- Letmd1 (LETM1 domain containing 1): acts upstream of or within, IMP (occurs in macrophage) PMID:31980577
- Lgals9 (lectin, galactose binding, soluble 9): involved in, IMP (occurs in microglial cell) PMID:25158758
- Lias (lipoic acid synthetase): acts upstream of or within, IMP PMID:18845616
- Lilrb4a (leukocyte immunoglobulin-like receptor, subfamily B, member 4A): acts upstream of or within, IMP PMID:14557414; IMP PMID:15827966; IMP PMID:23431396
- Litaf (LPS-induced TN factor): acts upstream of or within, IMP PMID:22160695
- Ly96 (lymphocyte antigen 96): acts upstream of or within, ISO | involved in, ISO
- Mapk1 (mitogen-activated protein kinase 1): acts upstream of or within, IDA (occurs in macrophage) PMID:12872135
- Mapk14 (mitogen-activated protein kinase 14): acts upstream of or within, IDA (occurs in macrophage) PMID:12872135
- Mapk3 (mitogen-activated protein kinase 3): acts upstream of or within, IDA (occurs in macrophage) PMID:12872135
- Mapkapk2 (MAP kinase-activated protein kinase 2): involved in, IMP PMID:10559880; IMP PMID:17906627; IEA
- Mapkapk3 (mitogen-activated protein kinase-activated protein kinase 3): involved in, IMP PMID:17906627; IEA
- Myd88: acts upstream of or within, IMP (occurs in macrophage) PMID:10607756; IMP (occurs in macrophage) PMID:12719478; IMP (occurs in fibroblast) PMID:12855817; IGI with Ticam1 (occurs in macrophage) PMID:12872135; 1 more
- Naglu (alpha-N-acetylglucosaminidase (Sanfilippo disease IIIB)): acts upstream of or within, IMP PMID:29624734
- Nfkbia (nuclear factor of kappa light polypeptide gene enhancer in B cells inhibitor, alpha): acts upstream of or within, IDA (occurs in macrophage) PMID:12872135
- Nfkbiz (nuclear factor of kappa light polypeptide gene enhancer in B cells inhibitor, zeta): involved in, IMP PMID:26776679
- Nlrc3 (NLR family, CARD domain containing 3): acts upstream of or within, IMP PMID:22863753
- Noct (nocturnin): involved in, IDA PMID:22073225
- Nod2 (nucleotide-binding oligomerization domain containing 2): acts upstream of or within, IMP PMID:14560001; IMP (occurs in macrophage) PMID:15692051
- Nos1 (nitric oxide synthase 1, neuronal): involved in, IBA
- Nos2 (nitric oxide synthase 2, inducible): involved in, IDA PMID:22073225; IBA
- Nos3 (nitric oxide synthase 3, endothelial cell): involved in, IBA; IEA
- Nqo1 (NAD(P)H dehydrogenase, quinone 1): involved in, IMP PMID:29934320
- Otud5 (OTU domain containing 5): involved in, ISS; IEA; ISO
- P2rx7 (purinergic receptor P2X, ligand-gated ion channel, 7): acts upstream of or within, IMP PMID:12055263; IDA (occurs in macrophage) PMID:15240711; IMP PMID:17448897
- Palm3 (paralemmin 3): involved in, IBA; ISO
- Peli1 (pellino 1): acts upstream of or within, IMP PMID:19734906 | involved in, IEA; ISO
- Plcg2 (phospholipase C, gamma 2): acts upstream of or within, IDA PMID:9013981
- Prdx2 (peroxiredoxin 2): acts upstream of or within, IMP PMID:17325201
- Prdx3 (peroxiredoxin 3): acts upstream of or within, IMP PMID:17316558
- Ptafr (platelet-activating factor receptor): acts upstream of or within, IMP PMID:9013981
- Ptger1 (prostaglandin E receptor 1 (subtype EP1)): acts upstream of or within, IMP PMID:15834430
- Ptger2 (prostaglandin E receptor 2 (subtype EP2)): acts upstream of or within, IMP PMID:15834430
- Ptger3 (prostaglandin E receptor 3 (subtype EP3)): acts upstream of or within, IMP PMID:15834430
- Ptger4 (prostaglandin E receptor 4 (subtype EP4)): acts upstream of or within, IMP PMID:15834430
- Ptgfr (prostaglandin F receptor): acts upstream of or within, IMP PMID:15834430
- Ptgir (prostaglandin I receptor (IP)): acts upstream of or within, IMP PMID:15834430
- Rac1 (Rac family small GTPase 1): involved in, IDA PMID:35263589
- Reg3g (regenerating islet-derived 3 gamma): involved in, IDA PMID:35263589
- Rpl13a (ribosomal protein L13A): acts upstream of or within, IMP PMID:23460747
- Rps6ka3 (ribosomal protein S6 kinase A3): involved in, IMP PMID:17906627
- S100a14 (S100 calcium binding protein A14): involved in, IBA; IEA
- S100a8 (S100 calcium binding protein A8 (calgranulin A)): involved in, IBA
- Selenof (selenoprotein F): acts upstream of or within, IDA PMID:36336122
- Selenow (selenoprotein W): acts upstream of or within, IDA PMID:36336122
- Slc11a1 (solute carrier family 11 (proton-coupled divalent metal ion transporters), member 1): acts upstream of or within, IMP PMID:17620357; IMP PMID:18984740; IDA PMID:9261342; ISO PMID:10678911
- Slpi (secretory leukocyte peptidase inhibitor): involved in, IMP PMID:12615907
- Spon2 (spondin 2, extracellular matrix protein): acts upstream of or within, IMP PMID:14691481
- Stat1 (signal transducer and activator of transcription 1): acts upstream of or within, IDA (occurs in macrophage) PMID:12872135
- Tbxa2r (thromboxane A2 receptor): acts upstream of or within, IMP PMID:15834430
- Tcf3 (transcription factor 3): acts upstream of or within, IMP (occurs in precursor B cell) PMID:16428437
- Ticam1 (TIR domain containing adaptor molecule 1): acts upstream of or within, IMP (occurs in fibroblast) PMID:12855817; IMP (occurs in macrophage) PMID:12855817; IGI with Myd88 (occurs in macrophage) PMID:12872135; IMP (occurs in macrophage) PMID:12872135
- Tirap (toll-interleukin 1 receptor (TIR) domain-containing adaptor protein): involved in, ISS; ISO
- Tlr4 (toll-like receptor 4): acts upstream of or within, IMP PMID:10229796; IMP (occurs in peritoneal macrophage) PMID:10549626; IMP (occurs in macrophage) PMID:10607756; IGI with Il12rb2 PMID:11489994; 2 more | involved in, ISO
- Tnf (tumor necrosis factor): involved in, IDA PMID:17884256; ISO
- Tnfrsf11a (tumor necrosis factor receptor superfamily, member 11a, NFKB activator): involved in, IMP PMID:19940926
- Trib1 (tribbles pseudokinase 1): involved in, IMP PMID:17724128; IEA; ISO
- Umod (uromodulin): acts upstream of or within, IDA PMID:3356692
- Wdr83 (WD repeat domain containing 83): acts upstream of or within, IMP PMID:29402223
- Wfdc21 (WAP four-disulfide core domain 21): acts upstream of or within, IDA (occurs in adipocyte) PMID:18492766
- Xiap (X-linked inhibitor of apoptosis): involved in, IDA PMID:35263589

Genes annotated directly: involved in, ISO (15):
- Ace (angiotensin I converting enzyme)
- Adm (adrenomedullin)
- Cnr1 (cannabinoid receptor 1)
- Cnr2 (cannabinoid receptor 2)
- Ednra (endothelin receptor type A)
- Eif2ak2 (eukaryotic translation initiation factor 2-alpha kinase 2)
- Erbin (Erbb2 interacting protein)
- Mgst1 (microsomal glutathione S-transferase 1)
- Ncf2 (neutrophil cytosolic factor 2)
- Nkx2-1 (NK2 homeobox 1)
- Ptgs2 (prostaglandin-endoperoxide synthase 2)
- Ptpn22 (protein tyrosine phosphatase, non-receptor type 22 (lymphoid))
- Snca (synuclein, alpha)
- Stat5b (signal transducer and activator of transcription 5B)
- Tfap2a (transcription factor AP-2, alpha)

Genes annotated directly: involved in, IEA (47):
Slco1b2, Foxp3, Casp9, Il10, Sod2, Tnfrsf1a, Atp4b, Srr, Scgb1a1, Cxcl3, Pck2, Mpo, Cxcl2, Hdac1, Hpgd, Ren1, Gnrh1, Nfkb2, Ccl2, Lcn2, Notch1, Ass1, Slc22a4, Adipor2, Cldn1,
Nr1h4, Fasl, Edn1, Cyp1a1, Fmo1, Fgf10, Penk, Jund, Jun, Fos, Mgst2, Kmo, Pck1, Hmgb1, Alpl, Cd14, Hspd1, Epo, Lta, Casp3, Ggt1, Alad

Genes annotated directly: involved in, IEA; ISO (9):
- Gch1 (GTP cyclohydrolase 1)
- Il23r (interleukin 23 receptor)
- Cyp27b1 (cytochrome P450, family 27, subfamily b, polypeptide 1)
- Trim6 (tripartite motif-containing 6)
- Il12a (interleukin 12a)
- Tab2 (TGF-beta activated kinase 1/MAP3K7 binding protein 2)
- Cps1 (carbamoyl-phosphate synthetase 1)
- Adam17 (a disintegrin and metallopeptidase domain 17)
- Smad6 (SMAD family member 6)

Shown not to apply (1):
- Trpv4 (transient receptor potential cation channel, subfamily V, member 4): involved in, IMP PMID:23021218

Further genes annotated to more specific terms (237):
Mir511, Chmp5, Mir29b-2, Stap1, Hmgcs2, Traf6, Irak2, Cxcl9, Trim41, Gbp10, Ifng, Aicda, Mef2c, Pf4, Mir30c-2, Mir142, Mir15a, Akt1, Irgm1, Nucleolin, Mir484, Jak2, Pabpn1, Mir26b, Mir107,
Gstp1, Pde4d, Mir467d, Gbp6, Gfi1, Plscr1, Spi1, Plaa, Tspo, Gbp2, Mir500, Adam9, Ephb2, Plscr2, Ankrd1, Esr2, Cd200, Mir323, Cxcl10, Upf1, Havcr2, Mir433, Abl1, Nr1h3, Pde4b,
Plscr3, Gsk3a, Gsk3b, Star, Gbp5, Slc7a5, Mir383, Il36rn, Gata1, Mir425, Mir27a, Ctr9, Casp4, Mir501, Tnfrsf1b, Mir193a, Prpf8, Bpi, Cebpe, Mir182, Ccl28, Mirlet7g, Il1a, Mir7-1, Zc3h12a,
Defa2, Mir7-2, Ticam2, Mir155, Tnip2, Cd300lb, Ogt, Pxn, Tnip3, Capn2, Il6, Cxcl13, Mir29b-1, Cd36, Oprk1, Mir146b, Pdcd4, Mir205, Mir10a, Mapk8, Mir147, Cxcl16, Cdk4, Wnt5a, Mir199a-1,
Mir30b, Gbp3, Mir98, Mir16-2, Shpk, Mtdh, Mir199a-2, Mir194-1, Nuggc, Hsp90aa1, Ghsr, Mir345, Mir494, Mir672, Mir150, Selenos, Nfkbil1, Akap8, Cd180, Pycard, Cdc73, Zfp36, B2m, Casp7, Cxcl15,
Mir293, Pde2a, Mir29a, Cd86, Mirlet7a-2, Nlrp3, Il36b, Fcgr4, Cd68, Il36a, Mir409, Cactin, Igtp, Xbp1, Nr4a1, Cmpk2, Ppm1e, Mir181b-2, Defa1, Rela, Sbno2, Mir181a-1, Scarb1, Nr1d1, Il36g,
Trem2, Efnb2, Mir223, Mmp8, Tlr1, Mir184, Mir202, Mir146, Slc12a2, Abca1, Map2k7, Paf1, Vim, Mir24-1, Tlr6, Irf8, Hadhb, Mir26a-1, Nfkbib, Rara, Malt1, Mir342, Mir24-2, Mir431, Ccl27a,
Tnfsf4, Mir224, Mir381, Tlr2, Epsti1, Nfkb1, Mir140, Raet1a, Mir598, Prkce, Cr2, Mir181c, Camp, Rhoa, Mir217, Adamts13, Cdk19, Mir26a-2, Mir139, Dab2ip, Cx3cr1, Mir210, Ppard, Ccr5, Tnfaip3,
Mrc1, Ripk2, Irak4, Tlr9, Cfh, Mir194-2, Mir30d, Tifab, Mir23b, Mir30c-1, Il18, Mir181a-2, Irgm2, Mir200c, Mir350, Klrk1, Mir486, Plscr4, Map2k3, Tnip1, Nr2c2, Serpine1, Mir125a, Gbp2b, Ldoc1,
Raet1b, Arid5a, Mir7b, Defa3, Cd80, Il1f10, Il12b, Sgms1, Git1, Lyn, Axl, Raet1c

GO term: response to lipopolysaccharide
Any process that results in a change in state or activity of an organism (in terms of movement, secretion, enzyme production, gene expression, etc.) as a result of a lipopolysaccharide stimulus; lipopolysaccharide is a major component of the cell wall of gram-negative bacteria.
Identifier: GO:0032496
Synonyms: response to LPS
Parent terms: is a response to molecule of bacterial origin; is a response to lipid; is a response to oxygen-containing compound
Child terms with annotated genes: detection of lipopolysaccharide (6); cellular response to lipopolysaccharide (284)
